NR0B1 (nuclear receptor subfamily 0 group B member 1)
Homo sapiens, ChEA3 tissue library, lymphatic

Content: genes co-expressed with the factor in samples of this tissue

Co-expressed genes (300):
SH2D5, TBC1D2, MARCHF4, APLN, ANKRD63, CD109, KISS1, TMEM158, REG1B, LRRC38, FKBP1A, ENG, IFNWP19, MEIOB, GAL, CYP4F60P, IFNE, PGF, TRAM2, TLX3, RP11-578F21.10, TNFSF18, TFPI2, MMP1, C1QL1,
COL13A1, SPOCD1, ECE1, RP11-564P9.1, NES, REG1A, A3GALT2, PRAMEF8, KRT8P18, AC236040.1, STC2, CCN2, OAF, MYEOV, RAB3B, ESM1, EN2, KRT8P49, RP11-79P5.3, QSOX1, NT5E, NQO1, C11orf86, CST2, MRGPRX3,
TXNRD1, SQSTM1, CALCA, NHLRC1, MACROD1, ANO4, HELZ2, UCHL1, PTGER1, DUSP5P1, ESAM, ARHGAP22, MCAM, PVR, HTR1D, IRX4, RP11-443P15.2, UGT1A1, SERPINE1, PSMD4P1, RPSAP64, PLAT, ACOT12, SERPINA7, XXBAC-BPG32J3.22,
CTD-3162L10.5, EHD4, NAV2, KRT7, AGRN, PLXNA2, PPP1R14B, SHBG, MT1P3, PFN3, SLC7A11, VIM, RP11-270L13.1, HS3ST5, IHH, PLCB3, POPDC3, RP11-989E6.13, PEAR1, RTN4, GCLM, CCBE1, MGAT4B, SNX18P5, SLC16A11,
PROZ, GPAA1P1, ACOT7, ISG15, C19orf81, ANKRD33, ESX1, IFIT3, TAF7L, RP11-708H21.1, GBX2, SRXN1, PTGR1, EIF4EBP1, POPDC1, NKAPL, SLC27A4, RAD21L1, MT1L, ADAMTS7, MUCL3, TALDO1, CCDC92B, NPC1L1, LCE2A,
RGS20, SEMA3F, HSPA12B, RCN3, ROBO4, SLC39A13, DKK3, RP1-290F12.3, PNMA2, AL135787.1, RGS4, MT1G, BSNDP3, HMGA1, PDPN, AC009299.5, MTND6P3, PDGFB, DKK1, HAMP, C11orf91, PRAMEF7, C14orf39, BOK, SLC51B,
KIAA1549L, TTC29, UNC93B2, CLIC4, ZMYND15, EPHB2, DHRS11, STPG3, SMLR1, GSTA2, CD59, KCTD8, KRT8P13, PEMT, RP11-53M11.5, GPR150, RP11-80H5.5, ATAD3A, NTSR1, FTH1P23, ABCC11, RNH1, ZNF444P1, LHX6, TGM2,
MESP2, IP6K3, CENPB, FTLP1, VARS1, UGT1A5, RP11-1085N6.1, BNC1, SSTR1, CDC42EP1, ZFR2, MT1H, TRIB3, DUSP4, DLL3, TXNRD2, BRI3, AC234582.2, USP18, EGFL7, CDC42EP2, GALR3, SDF4, NPTX1, UNC93B6,
MATN3, TFF1, LRFN4, CCDC70, PROCR, CEP170B, NRGN, FGF5, HSPG2, MUC5AC, LRRC8A, ALDH3A1, PPME1, AJUBA, DIRAS3, RIN1, PRAMEF36P, LRRC73, NCLN, PAK4, PRSS23, TAAR3P, CLDN2, GNA11, CPTP,
SGTA, ADAM15, PLOD1, CAPN2, KRT18P28, SLC3A2, NIBAN2, PODXL, KRT8P14, WIZ, MT2P1, PTDSS2, TTLL12, MRPL12, RIGI, RPL36P4, C19orf33, TPD52L2, VAT1, APOC1P1, GPR176, ZNF185, SUSD5, ARHGAP36, RAMP1,
GPR156, SPINK4, NEFH, RP11-337C18.4, HES2, PTX3, ERCC2, WLS, AC004231.7, NACAP6, SH3RF3, UBTD1, ANKRD13B, RP13-177J6.1, RP13-177J6.2, IFIT1, DAGLA, IGLJCOR18, RPS20P24, GPX8, FNDC10, TCP11, PTPRF, CTSA, CTC-550B14.1,
RP1-95L4.4, FOXO1B, PGAP6, CCIN, FJX1, SCAF1, ATOH7, SH3BP4, SLC25A15P3, RPSAP52, ENDOG, MYOF, IFNL4, LRRC59, CTA-215D11.4, HSPBP1, ACTN4, SLC29A1, ETNPPL, GPC1, HOXA11, APOA1, GPRIN1, CCDC188, NPW
